microRNA set: GO0008354 germ cell migration
Species: Homo sapiens
Database: miEAA, miRWalk GO mature

microRNAs (41):
hsa-miR-142-3p hsa-miR-23a-3p hsa-miR-769-5p hsa-miR-375-3p hsa-miR-378a-3p hsa-miR-21-5p hsa-miR-98-5p hsa-miR-7-5p hsa-miR-877-5p hsa-miR-186-5p hsa-let-7c-5p hsa-miR-31-5p hsa-miR-24-3p hsa-miR-633 hsa-miR-9-5p hsa-miR-126-3p hsa-miR-9-3p hsa-miR-25-3p hsa-miR-193b-3p hsa-miR-128-3p hsa-miR-324-5p hsa-miR-342-3p hsa-miR-150-5p hsa-miR-140-5p hsa-miR-192-5p
hsa-miR-101-3p hsa-miR-335-5p hsa-miR-146a-5p hsa-miR-744-5p hsa-miR-1236-3p hsa-miR-224-5p hsa-let-7c hsa-miR-215-5p hsa-miR-204-5p hsa-miR-126-5p hsa-miR-26b-5p hsa-miR-296-3p hsa-let-7d-5p hsa-miR-124-3p hsa-miR-183-5p hsa-miR-940
